# MP_ABNORMAL_FACE_SIZE

Organism: Mus musculus
Source: MSigDB 2026.2.Mm, Mammalian Phenotype Ontology

deviation from the average range of face size for an organism

Members (44):
Ltbp3, Bcl11b, Fbxo11, Frem1, Spred1, Wdr19, Zic3, Foxi3, B3glct, Tgif1, Hcfc1, Fgf9, Gata3, Kmt2a, Gas1, Psip1, Vax1, Ankrd11, Cdk13, Ror2, Gusb, Csgalnact1, E330023G01Rik, Pgap1, Fgfr2,
Apaf1, Frem2, Ift27, Col1a1, Ddr2, Fgfr1, Alx1, Col2a1, Ids, Idua, Fgfr3, Fgfrl1, Hoxb1, Nog, Src, Hoxb2, Arl6, Nipbl, Pibf1

Exact source: MP:0030063
